Organism: Homo sapiens
Source: DSigDB
Evidence: PubChem bioassay activity

Targets (1):
- PPARG (peroxisome proliferator activated receptor gamma): Ratio Potency (uM) 0.001 uM

Compound: Farglitazar
